# tRNA-4-demethylwyosine synthase activity

Organism: Danio rerio
Source: Gene Ontology annotations
Aspect: molecular function
Evidence codes: IEA electronic annotation

Catalysis of the reaction: pyruvate + S-adenosyl-L-methionine + N1-methylguanine37 in tRNAPhe = L-methionine + 5'-deoxyadenosine + carbon dioxide + H2O + 4-demethylwyosine37 in tRNAPhe.

Genes annotated directly (1):
- tyw1 (tRNA-yW synthesizing protein 1 homolog (S. cerevisiae)): enables, IEA

Identifier: GO:0102521
Parent terms: is a oxo-acid-lyase activity; is a catalytic activity, acting on a tRNA
